Cell type: Definitive endoderm cell, Germ
Species: Homo sapiens
Database: CellMarker 2.0
Cell Ontology: CL:0000223
Tissue: Germ
Condition: normal

Marker genes (1):
- CXCR4 (C-X-C motif chemokine receptor 4): reported as CD184; company (PMID )
